# Interleukin-5 signaling pathway

Organism: Homo sapiens
Source: Enrichr library BioPlanet 2019
Set type: genes taking part in a curated pathway
Resource: https://tripod.nih.gov/bioplanet/

Genes (49):
AKT1, BCL2, BTK, CCL11, CCR3, CD4, CSF2RB, ELK1, FOS, FOXO3, GRB2, GSK3A, GSK3B, HLA-DRA, HLA-DRB1, IL1B, IL2, IL4, IL5, IL5RA, IL6, JAK1, JAK2, JUN, KRAS,
LYN, MAP2K1, MAP2K2, MAPK1, MAPK3, MAPT, MYC, PIK3CG, PIK3R1, PIK3R2, PTPN11, RAF1, RPS6, RPS6KA1, RPS6KB1, RPS6KB2, SHC1, SOS1, SPRED1, STAT1, STAT3, STAT5A, STAT5B, SYK
